chylomicron
Xenopus laevis, Gene Ontology annotations

A large lipoprotein particle (diameter 75-1200 nm) composed of a central core of triglycerides and cholesterol surrounded by a protein-phospholipid coating. The proteins include one molecule of apolipoprotein B-48 and may include a variety of apolipoproteins, including APOAs, APOCs and APOE. Chylomicrons are found in blood or lymph and carry lipids from the intestines into other body tissues.

Identifier: GO:0042627
Parent terms: is a plasma lipoprotein particle
Aspect: cellular component
Evidence codes: IEA electronic annotation

Genes annotated directly (3):
- apov1.S (apovitellenin 1 gene 1 S homeolog): part of, IEA
- apoc2.L (apolipoprotein C-II L homeolog): part of, IEA
- apov1.2.L (apovitellenin 1 gene 2 L homeolog): part of, IEA
